Mesenchymal stem cell, Uterus
Homo sapiens, CellMarker 2.0

Cell Ontology: CL:0000134
Papers: Whole-Tissue Deconvolution and scRNAseq Analysis Identify Altered Endometrial Cellular Compositions and Functionality Associated With Endometriosis. Frontiers in immunology 2022 (PMID 35069565)
Tissue: Uterus
Condition: normal

Marker genes (3):
- NOTCH3 (notch receptor 3): experiment (PMID 35069565)
- RGS5 (regulator of G protein signaling 5): experiment (PMID 35069565)
- GUCY1A2 (guanylate cyclase 1 soluble subunit alpha 2): experiment (PMID 35069565)
